# branch elongation involved in ureteric bud branching

Organism: Xenopus laevis
Source: Gene Ontology annotations
Aspect: biological process
Evidence codes: ISS sequence or structural similarity

The growth of a branch of the ureteric bud along its axis.

Genes annotated directly (1):
- fgf1.L (fibroblast growth factor 1 L homeolog): acts upstream of or within, ISS

Identifier: GO:0060681
Parent terms: is a branch elongation of an epithelium; part of branching involved in ureteric bud morphogenesis; part of ureteric bud elongation
